Organism: Mus musculus
Source: TFLink, small-scale evidence

Targets (2):
- Tlr11 (toll-like receptor 11): inferred by curator [TRRUST]; PMID 29087512, 19801549
- Tlr12 (toll-like receptor 12): inferred by curator [TRRUST]; PMID 29087512, 19801549

Transcription factor: Ehf (ets homologous factor)
